# Hypomyelination neuropathy-arthrogryposis syndrome ORPHA:2680

Organism: Homo sapiens
Source: Enrichr library Orphanet Augmented 2021
Set type: genes associated with a disease
Resource: http://www.orphadata.org/

Genes (103):
ANTXR1, CNTNAP1, ARHGEF17, NDRG4, MPDZ, DDAH1, ARHGEF25, FKBP10, AC255361, CHST3, BACE1, NLGN2, NFATC4, MTSS2, NXPH3, NFASC, TLN2, MEIS3, TMEM178A, DAB2IP, DST, CSPG4, DMPK, FARP1, LIFR,
STXBP1, PHYHIP, PRICKLE2, MEGF8, TSPAN11, CRYAB, HSPA12A, RGS11, MAGI1, COL16A1, ITSN1, PALM, FBXL7, PTPN21, NUAK1, SLC4A3, MAP4, SDC3, MAPK8IP1, GPRC5B, CTIF, CPE, GPC1, CAP2, MAP1B,
SCARA3, ITGA7, NRBP2, TNS2, CLIP3, RBFOX2, ADGRB2, PDZRN3, DCLK2, SEMA3B, NAV2, AGAP1, ANK2, ARHGAP23, CEP170B, LMOD1, TMEM47, NACAD, TEAD1, ADCY6, CACNA2D1, BCAR1, AMOTL2, LRP4, PTPRG,
DKK3, LAMB2, EPB41L1, PCDHGC3, PHLDB1, ASAP3, PCDHB15, CRMP1, GNA11, NES, ADCY5, CASKIN2, CDC42BPB, FHOD3, TMEM59L, LARP6, OBSL1, PKDCC, COL6A1, PLXNB1, LGI4, FNDC4, EPN2, NR2F1, COL4A2,
DENND2B, NYAP1, DPYSL3
